Transcription factor: ZNF548 (zinc finger protein 548)
Species: Homo sapiens
Database: ChEA3 tissue library, innate immunity
Content: genes co-expressed with the factor in samples of this tissue

Co-expressed genes (299):
MICU3, LEO1, ELMOD2, GNB5, CARF, RP11-460N11.2, SYT9, NEK1, SSBP2, PALM2AKAP2, RPL7P21, HIP1R, PCDHGB1, ZNF81, RFPL2, RP11-241F15.3, GNAT3, IGHV2-70, ADAM18, PTP4A1P3, IGKV2-29, OR7E21P, PRY, PRY2, RP11-347H15.3,
RP11-321E2.2, AC091813.2, RIMKLBP1, TRBJ2-6, RP11-655M14.14, PHB1P15, RP11-98L12.2, TRBVA, GS1-388B5.6, BUB1P1, MYCLP2, RP4-758J24.4, RP11-627D16.2, ASIC5, NT5C1B, RFPL4AP6, IGHJ3P, DYNLL1P4, AP003068.18, TUBB8P1, LCN8, AC000041.10, ATP5MC1P3, CNTNAP5, RP11-730B22.1,
PMS2P11, AL008723.1, CES1P2, TUBA4B, RP11-1036F1.1, AC004980.8, CFAP52, SPDYE18, RP11-432M8.2, RIPOR2, RP11-432M8.5, BANF1P3, FAM182B, OR4F13P, RP11-577H5.1, CLASP2, CFAP263, RHOJ, SARM1, PHB1P6, MYO9A, DUX4L17, MICAL3, IDSP1, E2F5,
FAM185A, OBI1, DYNC2LI1, SLC22A14, RP11-52I18.1, ZFPM2, H2BC19P, G2E3, ADAM5, WNT16, NKIRAS1, FANCD2P2, PALMD, HHIP, SAXO2, RERG, RPL21P120, RP11-428G5.7, AC009413.2, RADIL, WDCP, ZNF491, LRRC18, SLITRK2, TRMT61B,
RP11-277P12.6, YPEL1, LNX2, ACAD11, ZKSCAN7, AQP11, ZNF529, BHMT, DUX4L26, TLCD5, C2orf80, DNM1P51, USP28, UBE3B, FCRL3, ZNF91, EPM2AIP1, RP11-989E6.11, NPB, CAV2, ARB2A, SKIDA1, RCOR3, DNAJC18, FAM209B,
LMAN2L, PTBP2, EPHX2, CDH9, SETBP1, SLC22A2, PLG, RP11-254B13.4, RPL7L1P10, RP11-181C21.4, CDO1, PLEKHG7, ACTR3B, PLEKHG4B, RPL9P25, GABRB3, PYGO1, GNAL, P2RX6, RP11-446E24.4, TRBJ2-2P, IGKV3D-20, RP11-274B21.13, FBXO25, BCRP2,
RP11-2J18.1, IGKV3-20, AGMO, LRRC49, SCRN3, PRKCE, AOPEP, SFT2D3, RP11-805L22.2, SGSM1, ABCA8, CCDC191, PEBP1P3, AC002310.11, MED28, RBMX2, ZFHX4, LINC00431, ZDBF2, AFF3, CDC5L, PIDD1, TSPAN3, ANGPT2, ZNF785,
CEP89, LRRC37A9P, RFX3, ZNG1F, RALGPS1, RYR3, GPR137C, HOATZ, ARL14EP, AS3MT, LRRC58, STK33, IFT81, MACROD2, ZNF831, ZNF770, ERBB2, SEMA6C, CDH8, TTPA, ZNF84, CSNK1A1P1, C3orf70, FAM117B, TGFB2,
TPR, CTD-2545M3.6, RP3-337H4.6, RNF157, PRKG2, RP11-809N15.3, FERP1, OXR1, VMA21, PHF20L1, TUBGCP4, GOLGB1, CCDC40, PCYT1B, PCNX4, AGPAT5, RTL8A, NSUN6, RP11-1277A3.2, SSX7, ZFP30, CEP97, NCBP2, NUDCD2, USP48,
CREBZF, TRIM17, CACNA1H, CPHL1P, BCKDHB, FAM209A, KIF3A, ZNF292, KIAA0232, RALGPS2, C1orf87, CHGB, SLC10A1, ZNF250, ASS1P1, ZBTB41, MTND5P2, RCN2, CFAP206, AMN1, ARL17A, HNRNPDL, PCMTD1, LRRC37A17P, KLHL7,
GULP1, TMEM106B, ZNF532, SANBR, CH17-5A7.1, MOCS2, LIPC, UMODL1, PPID, EML5, OGA, NEGR1, ZC3H6, RPAIN, MATR3, ATRX, PSIP1, KBTBD6, GTF2IRD2B, C1QTNF6, RNF170, TRPM3, NSD3, ARK2C, DYNC1LI2,
KLHL23, FN3K, ARGLU1, SENP2, KIAA1549, HSDL2, PNMA8A, SOCS7, PLA2G12A, AC074019.2, JHY, PREX2, PAAF1, ABI2, C1QTNF9, CNPY4, SKA2, GNAZ, NKAPD1, KDM5B, TMEM130, LAMA1, FBXO3, SEPTIN7
